# Occipital horn syndrome

Organism: Homo sapiens
Source: Enrichr library Rare Diseases AutoRIF ARCHS4 Predictions
Set type: genes associated with a disease
Resource: https://amp.pharm.mssm.edu/geneshot/

Genes (200):
ENO3 RP5-837J1.1 ICAM1 PSKH1 EHD4 FTL PSAP TNF TXN ADRM1 RNF144B SRXN1 PTPN1 RNASE1 MYH8 ECM1 GRN PDIA4 GPR132 TNNI1 TFRC TRAF1 CYB5R1 RAB7B TSPAN33
ABCD1 RPN1 HSPB2-C11orf52 SIGLEC1 RPL34P33 SOCS1 BCL3 LGMN CMKLR1 CCL3 CTSD SQOR CAV3 CTSA ASB5 IFI30 DUSP5 SLAMF1 DCAF6 ADPRH NFKBIE IL27 IGF2R SGCA ATF5
ZNF106 RNF19B EMP3 CD68 FRG1 TMBIM1 MMP19 TUBB6 WI2-1896O14.1 TRIM55 NPC2 STARD13 HSPB2 MYBPH PGD CD40 EEF1A1P27 TOM1 IL1RN OPTN HM13 GPR137B BATF DHX58 DRAM1
MYH13 ADORA2A GNS LILRB4 TPM2 C1QA HDLBP TPD52L2 RP11-543E8.2 RAPSN GM2A ARHGAP36 CCL3L3 PLD3 EHD1 KCNN4 TRIM34 TNIP1 INSIG1 CRNN SLC6A2 COPG1 EPOP TNS3 RELB
CHRNA1 MYMK MAPKAPK2 MUC21 KRT78 MYOD1 PPIF RP11-92C4.4 SPSB1 CH507-9B2.1 PLAUR CSTB FCGRT RET NR1H3 IER3 SPRR3 TMEM63B ZDHHC5 CD83 GPR84 CAPG IRAK2 MYH3 NRBP1
NUCB1 RPL19P14 MOB3C FLVCR2 ACP5 TPRA1 VSIG4 PI4K2B P2RY6 HLX MTRNR2L13 TRIP10 SLC15A3 FOLR2 MYL1 RPSAP25 TRPC4AP MYH4 TNNT3 ARPC4 CCR5 SIL1 SRC MYL11 TMEM51
ANTXR2 NEK6 LACTB SPHK1 IL10 S100A11 USP12 CHRND CTSB LSS TMED9 ACTC1 CCRL2 SLC2A6 TNNC2 ARHGAP10 CEBPB LAMP1 ZC3H12A CDH15 SURF4 OSGIN1 TNFSF9 CCL2 CD63
CREG1 ARHGAP31 RPS23P7 SLAMF7 CD274 MGAT1 TICAM1 CTSZ CTSL AMPD3 LGALS1 RASSF4 NINJ1 ATP13A3 MMP9 NFKB2 MAN2B1 KLHL41 CHRNG IFIH1 NEURL3 NIPAL4 CYB561 DOK4 HSPB3
